microRNA set: GO0016322 neuron remodeling
Species: Homo sapiens
Database: miEAA, miRWalk GO mature

microRNAs (27):
hsa-miR-328-3p hsa-miR-335-5p hsa-let-7a-5p hsa-miR-92a-3p hsa-miR-21-5p hsa-miR-128-3p hsa-miR-500a-5p hsa-miR-520c-3p hsa-miR-101-3p hsa-miR-3620-3p hsa-miR-196a-5p hsa-miR-142-3p hsa-miR-532-3p hsa-miR-423-3p hsa-miR-484 hsa-miR-1260b hsa-miR-20a-5p hsa-miR-16-5p hsa-miR-17-5p hsa-miR-548q hsa-miR-106b-5p hsa-miR-106a-5p hsa-miR-130a-3p hsa-let-7d-5p hsa-miR-222-3p
hsa-miR-15a-5p hsa-miR-124-3p
